Organism: Homo sapiens
Source: DisGeNET, all sources
Class: Finding

Score 0.1 to 0.3 (16):
CHRNA1, CHRNB1, CHRND, CHRNE, COL6A2, COL13A1, FLNC, LRP4, MUSK, RAPSN, SCN4A, MYOT, GNE, AK9, DOK7, AGRN

Disease: Hip flexor weakness
UMLS: C3279725
